GO term: heme biosynthetic process
Species: Dictyostelium discoideum
Database: Gene Ontology annotations
Description: The chemical reactions and pathways resulting in the formation of heme, any compound of iron complexed in a porphyrin (tetrapyrrole) ring, from less complex precursors.
Identifier: GO:0006783
Synonyms: haem biosynthesis; haem biosynthetic process; heme anabolism; heme biosynthesis; heme formation; heme synthesis
Parent terms: is a porphyrin-containing compound biosynthetic process; is a heme metabolic process; is a pigment biosynthetic process
Child terms with annotated genes: heme A biosynthetic process (2)
Aspect: biological process
Evidence codes: IBA biological aspect of ancestor; IEA electronic annotation; ISS sequence or structural similarity

Genes annotated directly (8):
- cox10 (UbiA prenyltransferase family protein): involved in, IEA
- hemA (5-aminolevulinate synthase): acts upstream of or within, ISS | involved in, IBA
- hemB (delta-aminolevulinate dehydratase): acts upstream of or within, ISS | involved in, ISS; IBA
- hemC (hydroxymethylbilane synthase): acts upstream of or within, ISS | involved in, ISS; IBA; IEA
- hemE (uroporphyrinogen decarboxylase): acts upstream of or within, ISS | involved in, IBA
- hemF (coproporphyrinogen III oxidase): involved in, IBA
- hemG (protoporphyrinogen oxidase): acts upstream of or within, ISS | involved in, IBA
- hemH (hypothetical protein): acts upstream of or within, ISS | involved in, IEA; IBA

Further genes annotated to more specific terms (1):
coxA
